Organism: Mus musculus
Source: UniBind robust binding sites (part 1 of 5)
Method: ChIP-seq peaks with a well-placed motif match, within 1000 bases of a transcription start site; from most of the collection's experiments

Genes with a site, most supported first (13609):
Dock10, Dtymk, Arhgap30, Sirt6, Polm, Amz2, Tmem229b, Sugct, Isca1, ENSMUSG00000089875, Fhit, Mrpl52, Ccar2, Aaas, Gm36246, Lnpep, Prdx5, Trmt112, ENSMUSG00000097636, Wipf1, Chchd5, Tpm3, Bag1, Chmp5, Cap1,
Zc3hav1, Gm45217, Hnrnpf, Gm43863, Grcc10, Rnu7, Rasgrp4, Arap1, AI467606, Ankrd11, Kri1, Oxsr1, Arid5a, Tpp2, Mob4, Atg16l1, Gin1, Ppip5k2, Klhl20, Usf1, Ncstn, Copa, Pigm, ENSMUSG00000104351, Tfb2m,
Cnst, Itpkb, ENSMUSG00000055676, A130010J15Rik, Hsd11b1, Eif4ebp2, Agpat3, Gm47992, Arhgap45, 1810014B01Rik, Tmbim4, Myl6b, Tespa1, Dock2, Mgat1, Rapgef6, Acap1, Dhx8, Armc7, Rab10os, Pik3cg, Atxn7l1, 5830428M24Rik, Exd2, Psen1,
Mplkip, Higd2a, Nop16, Rnf44, Erbin, Arf4, ENSMUSG00000090861, Dcp1a, Trim35, 1700001G11Rik, Zfp622, Klhl6, Samsn1, Ifnar1, Wdr27, 1600012H06Rik, Psmb1, Tbp, Uqcc4, Rasal3, Treml2, Dennd1c, Trappc8, Etf1, Napg,
Cdca5, Zfpl1, Ccdc88b, Mark2, Sfr1, Surf6, Lrrc8a, ENSMUSG00000100747, Orc4, Mbd5, Gm13565, Slc39a13, Arhgap1, Zfp408, Arhgap11a, Cnbd2, Scand1, Ppp1r16b, Zfp64, Nceh1, Plk4, 4930577N17Rik, Slc33a1, Tmem154, S100a3,
Bola1, Tmem167b, Gar1, Casp8ap2, Aptx, Cdk11b, Gm16023, Cox18, Mrpl1, Ssbp1, Gm28053, Lsm5, Mad2l1, Tgoln1, Dguok, Phb2, Emg1, Zfp384, Ing4, Gm44597, Ndufa9, Pyroxd1, Epn1, Gmfg, Spty2d1,
Gm32031, ENSMUSG00000000486, Itgal, Zfp668, Zfp646, Gm7461, Gm6410, Ndufa13, Tssk6, Lsm4, Txnl4b, Dhx38, Gm45805, Chordc1, Hinfp, Npat, Atm, Hmg20a, Peak1, Neil1, Ubl7, Atosa, Atp6v1h, Ptpn18, ENSMUSG00000100280,
Mgat4a, Sumo1, Creb1, Trip12, Armc9, Eif4e2, Ube2f, Capn10, Clasp1, Gm27184, Tmem185b, Ddx18, Dars1, Ctse, F730311O21Rik, Csrp1, Nuf2, Traf3ip3, ENSMUSG00000019865, Vta1, Abracl, Tnfaip3, Tbpl1, LOC139637970, Rps12,
Gm23130, Zbtb24, Atg5, Ddx21, Gm47257, Snrpd3, Gucd1, Itgb2, Rrp1, Adat3, Scamp4, Nopchap1, Polr3b, ENSMUSG00000097309, Ccdc59, Mettl25, Tbc1d15, Thap2, Zfc3h1, Stat6, Zc3h10, Rnf185, 8430429K09Rik, Ap1b1, Actr2,
Thg1l, Zfp62, Hspa4, Trim11, 2310058D17Rik, Top3a, Smcr8, Grap, Mpdu1, Mir1934, Gm10392, Ap2b1, Nme1, Nme1-nme2, Cwc25, Eif1, Arhgap27, Arhgap27os3, ENSMUSG00000106014, Exoc7, Usp36, P4hb, Cybc1, Cenpo, Ptrhd1,
Rps7, Psma6, Klhl28, Togaram1, Nek9, Gpatch2l, Psmc1, Gdi2, Wdr37, Gtpbp4, Tbce, Cdk13, Rgs14, Tut7, ENSMUSG00000114354, Clptm1l, Aggf1, Gfm2, Nsa2, Cdk7, Gm15326, Slc38a9, Ndufs4, Rpl15, Nkiras1,
Selenok, Mettl3, Cab39l, Setdb2, Cdadc1, ENSMUSG00000114446, 9930012K11Rik, Zc3h13, Sugt1, Ubac2, ENSMUSG00000102112, Card6, Rpl37, Rpl30, ENSMUSG00000115685, Ywhaz, Slc25a32, Dcaf13, Cyrib, Exosc4, C030006K11Rik, Txn2, Tomm22, Gm16575, Xrcc6,
Pced1b, Pfkm, Senp1, ENSMUSG00000097150, Ccnt1, ENSMUSG00000091050, Lmbr1l, Nckap1l, Zfp263, Naa60, Gm20695, Nlrc3, Top3b, Map3k13, 1300002E11Rik, Lsg1, Wdr5b, Eaf2, Golgb1, Gm49599, Timmdc1, Nsun3, 4930453N24Rik, A930006K02Rik, Gm49626,
Gm49625, Pdcd2, Zfp54, Zfp51, Gm49691, Kctd5, Antkmt, Luc7l, Cyp4f13, Tomm6, Tomm6os, Nfya, Rftn1, Yju2, Gm16712, Sh3gl1, Vav1, Washc1, Ehd3, Birc6, Msh6, Mettl4, 2700099C18Rik, Rab18, Esco1,
Slc35a4, Apbb3, Diaph1, Tnfaip8, Rps14, Hmgxb3, Grpel2, 1500015A07Rik, Txnl1, BC031181, Gm50313, Sf3b2, Gm50203, Ppp2r5b, Tut1, Tmem138, Cyb561a3, Ccdc86, Pum3, Cd274, Cstf2t, Fra10ac1, Rrp12, Cutc, Cox15,
Taf5, Shoc2, Bbip1, Cdnf, Msantd7, Hspa14, Acbd5, Psd4, Ndor1, Tmem203, Man1b1, Dnlz, ENSMUSG00000086779, Cacfd1, Urm1, Kyat1, Zbtb43, Gpd2, ENSMUSG00000054181, Hsd17b12, Emc4, Tmem87a, Ganc, Ubr1, Ccndbp1,
Hypk, Serinc4, Spg11, Sppl2a, Morrbid, AI847159, Acss1, E130215H24Rik, Fkbp1a, ENSMUSG00000087433, Rbck1, Sla2, Oser1, ENSMUSG00000099632, Sys1, Adrm1, Gabpb2, Gm16740, Setdb1, Gdap2, Wdr3, Ddx20, Aimp1, Tbck, Prkacb,
Slc35a1, Nfx1, Tln1, Creb3, Clta, Gne, Tex10, Caap1, Orc1, Prpf38a, Mob3c, Sf3a3, Pigv, Gale, Aurkaip1, ENSMUSG00000106269, Eif2b4, Snx17, Zfp512, ENSMUSG00000106950, Rbks, Babam2, Gm43852, Slc2a9, Tlr6,
Utp3, Sdad1, Bmp2k, Gm9484, Atp5me, ENSMUSG00000118523, Kctd10, Ube3b, Bicdl1, Prkab1, Taok3, Vps29, Rad9b, Bcl7b, Ssc4d, Ufsp1, Mir8116, Ap4m1, Mcm7, Ccz1, ENSMUSG00000093856, Pomp, Uspl1, Mm2pr, ENSMUSG00000097321,
C1galt1, Tes, Gm15473, Snd1, Tnpo3, Ahcyl2, Gimap1, Capg, Aak1, 2610306M01Rik, Rab43, Rab7, Tmf1, Gm20705, Tatdn2, Gm5112, Nop2, Caprin2, Zfp865, Ercc1, Zfp715, Zfp175, Zfp719, Nr1h2, Vrk3,
Zfp473, Gtf2h1, Hps5, Gm45206, 3110040N11Rik, Gm45845, Gm45016, Il16, Crebzf, Dctn5, Palb2, Coro1a, Ppp4c, Nap1l4, Dhcr7, Clcn3, ENSMUSG00000045746, Naf1, Rab8a, Gm16091, Ap1m1, Usp38, Noazfp, Adcy7, Atp6v0d1,
ENSMUSG00000104168, Cog8, Nip7, Ap1g1, 2810013P06Rik, Taf5l, Med17, Fdx2, Gm49373, Fli1, Arid3b, Trip4, Polr2m, Cep63, Anapc13, Rassf1, ENSMUSG00000102300, Ptpn23, Kif9, Klhl18, Lztfl1, Cspp1, Ly96, Mcm3, Lmbrd1,
Arhgef4, Smim39, Uggt1, Unc50, Coa5, Lipt1, Eif5b, Txndc9, Tgfbrap1, AI597479, Wdr75, Gm37863, Idh1, Glb1l, Stk16, Chpf, Tmem198, Rhbdd1, Inpp5d, Insig2, Gm37174, Rassf5, Elk4, Mdm4, Gm29257,
Lax1, Ptpn7, Ptprv, Uchl5, Ro60, Gm29170, Cacybp, 4933417C20Rik, Pigc, Gm38304, Ccdc181, Tiprl, Ndufs2, Pfdn2, Nit1, Slamf1, Psen2, Cnih4, Mia3, Rrp15, ENSMUSG00000097784, Tatdn3, Nsl1, Rmnd1, Dcph1,
Katna1, Shprh, Bclaf1, ENSMUSG00000069713, Ahi1, Gm31992, Rpf2, Fig4, Ak9, Snx3, Hk1, Hk1os, Tfam, Pwp2, Sbno2, 2310011J03Rik, Tcf3, Dot1l, Dohh, Washc4, Ric8b, Metap2, Helb, Ddit3, ENSMUSG00000092384,
LOC139637967, Mars1, Naca, Dnajc14, Fbxw11, Pank3, Ublcp1, Rnf145, Vdac1, 2810021J22Rik, Drg2, Tvp23b, Adprm, Sco1, Stx8, Cfap52, ENSMUSG00000109715, Crk, Ift20, Tnfaip1, ENSMUSG00000085941, Slfn5, Dhrs11, 4930502E09Rik, Brip1,
Brip1os, Mmd, Lrrc59, Ube2z, Rara, Dnajc7, Nkiras2, Coasy, Rpl27, Tmub2, Taco1, ENSMUSG00000085255, Limd2, ENSMUSG00000075480, Psmd12, Jmjd6, Mettl23, Lgals3bp, Slc38a10, ENSMUSG00000085636, Mrpl12, Wdr45b, Qtgal, Asxl2, 1110002L01Rik,
Ldah, Adam17, Gm49586, ENSMUSG00000113669, Scfd1, Eapp, ENSMUSG00000096349, 9330151L19Rik, Wdr89, Erh, Slc39a9, Srsf5, ENSMUSG00000112880, Cox16, S2bpcox16, Synj2bp, Gm17191, ENSMUSG00000091947, Med6, Zfp410, Gm47484, Acyp1, ENSMUSG00000088403, Efcab11, Tdp1,
Trip11, ENSMUSG00000093579, Ddx24, Ifi27, Tasor2, Gm48374, Exoc2, ENSMUSG00000056257, Riok1, Cage1, Fam8a1, Fgd3, Faf2, Naa35, Zfp712, ENSMUSG00000114516, Zfp458, Zfp456, Gm28041, Zfp87, Gm26965, Trip13, Brd9, Pdcd6, Rfesd,
Tmem161b, A230107N01Rik, Ccnh, Rasa1, Zcchc9, A630019I02Rik, Tent2, ENSMUSG00000113631, Hexb, Smim15, Il3ra, Oxsm, Gm47794, Saysd1, Ecd, Fam149b, Polr3a, Pde12, ENSMUSG00000096052, Mir7672, Hesx1, Dph3, Oxnad1, Ap5m1, Exoc5,
Naa30, Parp2, Rpph1, Tox4, Rab2b, Acin1, 1700123O20Rik, Ipo4, Nup58, Mtmr6, Rnaseh2b, Wdfy2, Mir8098, Mtmr9, Bin3, Cog3, Wdr70, Nipbl, Tmem71, 4933427E11Rik, Jrk, Zc3h3, Zfp623, Zfp707, Plec,
Zfp7, Gm49527, Mfng, Nol12, Rps19bp1, Tob2, Gm49476, Ccdc134, Cyb5r3, Gm49463, Lncppara, Cdpf1, Mcrs1, 1700120C14Rik, Nckap5l, Cox14, Larp4, ENSMUSG00000100084, Atg101, ENSMUSG00000005983, Ift38, ENSMUSG00000103481, Trap1, Rsl1d1, 2610020C07Rik,
Gspt1, Mir1945, Ppil2, Rimbp3, Parl, Senp2, Tra2b, Dnajb11, Tbccd1, Ncbp2, Ncbp2as2, Pigx, Cep19, Rubcn, Parp9, Dtx3l, Hcls1, Tmem39a, Atg3, Slc35a5, Trmt10c, Mrpl39, Ltn1, Usp16, Arid1b,
Tulp4, Mpc1, Sft2d1, 4930506C21Rik, Gm49987, Zfp53, Zfp983, ENSMUSG00000117070, Zfp213, Elob, Amdhd2, Rhot2, Ergic1, Atp6v0e, Kifc5b, Pglyrp2, Mad2l1bp, Rrp36, Cnpy3, Ccnd3, Gm20517, Bysl, Med20, Oard1, Mocs1,
Gm20540, Rab5a, Sgo1, Ubxn6, Mydgf, Plin3, Wdr43, ENSMUSG00000117637, Cebpz, Ndufaf7, Prepl, Camkmt, Prkce, Crem, Zfp35, Zfp24, Ino80c, Slc39a6, Elp2, Pik3c3, Ercc3, Wdr36, Srp19, Fam13b, Sra1,
Hars1, Hars2, Taf7, Srfbp1, Dctn4, Tcof1, Csnk1a1, Fbxo38, Spink10, Nars1, Chmp1b, Gm50169, Rnmt, Mims1, 4930503L19Rik, Stard6, Rpl17, Snord58b, Haus1, Epg5, Zfp407, Mrpl21, Ighmbp2, Ndufv1, Vps51,
Otub1, Uqcc3, Mta2, Eef1g, Incenp, ENSMUSG00000118100, Gm50324, Sdhaf2, Cpsf7, Cd5, Lpxn, Noc3l, Zfyve27, Hps1, Gm16244, Nolc1, ENSMUSG00000092966, Itprip, Gm50394, ENSMUSG00000110210, Atp5f1c, Kin, Gm37520, Arl5b, Nsun6,
Dnajc1, Abi1, Yme1l1, Mastl, Pnpla7, Mrpl41, Tor4a, Anapc2, Ssna1, Ttf1, Setx, Med27, Gle1, Zer1, Ptpa, BC005624, Usp20, Dpm2, Rabepk, Fbxw2, Zbtb6, ENSMUSG00000108210, Nmi, Arl6ip6, Prpf40a,
Ppig, Dcaf17, Mettl8, Hat1, Ift70b, Itgav, Kbtbd4, Ndufs3, Madd, Dgkz, Slc35c1, Nat10, Eif3m, Dnajc24, ENSMUSG00000074981, Knstrn, Mga, Gm28042, ENSMUSG00000087458, Jmjd7, Secisbp2l, Dtwd1, Gabpb1, ENSMUSG00000098024, Ap4e1,
Snrnp200, 1810024B03Rik, Fahd2a, Snrpb, Vps16, Pced1a, Ubox5, Fastkd5, Itpa, Pcna, ENSMUSG00000087377, Shld1, Xrn2, Psmf1, Fam110a, Csnk2a1, Kif3b, Trpc4ap, Eif6, Gm16098, Ralgapb, Ttpal, Gm14302, Gm20458, Zfp335,
Zfp335os, Slc35h1, Eya2, Zmynd8, Ddx27, Slc9a8, Ube2v1, Gm14321, Rtf2, LOC118568483, Stx16, Ogfr, Arfgap1, Fndc11, Zgpat, Arfrp1, Dnajc5, Rbis, Ythdf3, Ect2, 1700125G22Rik, Ttc14, Acad9, Mfsd8, Abhd18,
Gm2011, Mbnl1, Mir8120, Lekr1, Ccnl1, Gm37305, Shox2, Pdcd10, ENSMUSG00000074513, Fbxw7, Rps3a1, Gm37933, Etv3, Sh2d2a, Ubqln4, Lamtor2, Arhgef2, Khdc4, Gm43714, Ltap1, Ubap2l, Gm53012, Rab13, Crtc2, ENSMUSG00000085956,
Psmd4, Lysmd1, Scnm1, Tnfaip8l2, Mcl1, Vps45, Txnip, Rnf115, Polr3c, Sec22b, Gm15999, Sike1, Nras, Lrif1, Gstm4, Gnai3, ENSMUSG00000088185, Gm43435, Prpf38b, Sass6, Trmt13, Rwdd3, Larp7, Zgrf1, Ap1ar,
Gm43653, Lamtor3, Gm43689, Gbp5, Gbp7, Gtf2b, Rpf1, Dnajb4, Srsf11, Lrrc40, Gm43362, Dpy19l4, Rngtt, Smim8, Pigo, Tesk1, Zcchc7, Zbtb5, Dcaf10, Rnf20, Smc2, Smc2os, Slc31a1, Fkbp15, Rraga,
Rps6, Plaa, Mysm1, ENSMUSG00000086251, Itgb3bp, Pgm1, Cpt2, Nsun4, Prdx1, Rps8, Gm26330, Snord55, Ebna1bp2, Cfap57, Ppcs, Zmynd12, Lsm10, Stk40, AU040320, Ncdn, Med18, Arid1a, Hnrnpr, Cdc42, ENSMUSG00000101493,
Mul1, Capzb, Necap2, Kcnab2, Faap20, Krit1, Ankib1, Orc5, 6030443J06Rik, Nub1, Insig1, Gm26608, Dnajb6, ENSMUSG00000053121, ENSMUSG00000101678, Gtf3c2, Prr14l, Uvssa, Bloc1s4, Gm43701, Bod1l, Tmem33, Gm40314, Slc30a9, Srd5a3,
Uba6, Rchy1, Thap6, Nup54, Sec31a, 5430416N02Rik, ENSMUSG00000098711, ENSMUSG00000098793, Gm42690, Lin54, Mrps18c, Helq, Gm43511, Ccdc18, Tmed5, Fbrsl1, Gm42596, Ep400, Gm15559, Sart3, Iscu, Coro1c, Tchp, Git2, Oasl2,
Arpc3, Ddx55, Aacs, Rabgef1, Znhit1, Pop7, 9130604C24Rik, Dnaaf5, ENSMUSG00000086873, Cox19, Mafk, Psmg3, Gm26938, Arpc1a, Pdap1, Bud31, Zfp655, Tmem168, Calu, Ubn2, Mrps33, Kbtbd2, ENSMUSG00000108080, Herc6, Pole4,
Ino80b, Tprkb, Nat8f1, Aplf, E230015B07Rik, Isy1, Rbsn, Trnt1, Arl8b, Gt(ROSA)26Sor, Tada3, Arpc4, Emc3, Fancd2, Atg7, Apobec1, Cops7a, BC049715, Arhgdib, Strap, Cmas, Etfrf1, Dnai7, Stk38l, Tfpt,
Prpf31, Tsen34, Zfp446, Zbtb45, Nop53, ENSMUSG00000093249, ENSMUSG00000086533, Sympk, Foxa3, Snrpa, Actmap, Pld3, 2310022A10Rik, Zfp60, Psmc4, Fbl, ENSMUSG00000109015, Rps16, ENSMUSG00000077711, Map4k1, Eif3k, Hcst, Nfkbid, Uri1, Gm44818,
Pnkp, Med25, Nosip, Prrg2, Gys1, Ruvbl2, Sphk2, Rpl18, Odad1, Gm45442, Klf13, Mphosph10, Mcee, Selenos, Gm45081, Mef2a, Det1, ENSMUSG00000108791, Vps33b, Sec11a, Rps17, 2900076A07Rik, Ctsc, Tmem126a, Gm44907,
Ppme1, C2cd3, Fchsd2, Lrrc51, Arfip2, ENSMUSG00000089847, Gm45799, Rrp8, Ilk, Tmem41b, Psma1, Rexo5, Eri2, Tnrc6a, Lat, Cln3, Bola2, Slx1b, Zfp688, Kat8, Armc5, Zfp696, Wdr11, Nsmce4a, Ptpre,
Bet1l, Ric8a, Fadd, Lig4, Naxd, Cul4a, Pcid2, ENSMUSG00000098322, Mrps31, Gm45453, ENSMUSG00000110148, Plekha2, Letm2, ENSMUSG00000043794, Erlin2, Mak16, Leprotl1, Gm29243, Tusc3, Irf2, Rwdd4a, Trappc11, Tma16, Zfp868, Zfp869,
Cope, Ddx49, Gm45546, Zfp617, Med26, Tmem38a, Smim7, Pkn1, Farsa, Get3, Cfap20, Ciao2b, Dhodh, Ddx19b, Mon1b, Dynlrb2, Klhdc4, ENSMUSG00000077421, Tcf25, Fsaf1, Gnpat, Tsnax, Rbm34, Birc3, Mre11a,
Ankrd49, Fbxl12os, Gm48069, Pin1, Ppan, Srpra, Foxred1, Tbrg1, Vps11, Slc37a4, Ift46, Ube4a, Zpr1, Gm5617, Rbm7, Pih1d2, Nkapd1, Fdxacb1, Cfap68, Adpgk, Arih1, Rpl4, Zwilch, Rab11a, Dpp8,
Pdcd7, Usp3, Rps27l, Ccpg1, Pierce2, Pigb, Pigbos1, Cdc50a, 4930429F24Rik, U2surp, Gm28424, Atr, 1700065D16Rik, Dnajc13, Gm37563, Aste1, Nek11, Pik3r4, ENSMUSG00000102324, Usp4, Klhdc8b, Ccdc71, Arih2, Cnot10, Cmtm6,
Wdr48, Gm2449, Slc25a38, 5830454E08Rik, Nktr, Gripap1, Was, Rbm3, Rbm3os, Bcor, Dock11, Las1l, Ogt, Atp7a, Gprasp1, Armcx5, Mbtps2, Hccs, Mrpl15, Vcpip1, Gm39590, Snhg6, Ncoa2, Prim2, 1700001G17Rik,
Imp4, Vma22, Cox5b, Tsga10, Gm26805, Aff3, Poglut2, Bivm, Ercc5, Nemp2, Hibch, Sf3b1, Mars2, Kctd18, Gm37760, Stradb, Trak2, Wdr12, Pikfyve, Atic, Rpl37a, Stk11ip, Mrpl44, Mff, ENSMUSG00000097564,
Fbxo36, Hjurp, Asb1, Cops9, D2hgdh, Vps4b, Nifk, Tmem177, Ccnt2, 2900009J06Rik, Ubxn4, Eif2d, Snrpe, Rabif, Gm28556, Dennd1b, Gm37045, Swt1, Trmt1l, Edem3, 2810414N06Rik, Rnasel, Xpr1, Tor1aip1, Tor1aip2,
Prdx6, Scyl3, Nme7, Blzf1, Pou2f1, Gm26665, Aldh9a1, Dusp12, Mpz, Sdhc, Ly9, Cd48, ENSMUSG00000103083, Cd84, Exo1, Cox20, ENSMUSG00000086350, Gm31728, Nvl, Wdr26, Gm5533, Taf1a, Angel2, Pacc1, ENSMUSG00000097416,
Mthfd1l, Ulbp1, Lrp11, Lats1, Tspyl1, Traf3ip2, Gm16364, Serinc1, Ccdc138, Septin10, Sowahc, Dnajb12, Slc29a3, Ctnna3, Ube2d1, Gstt2, Mcm3ap, Ybey, Pofut2, Gm10941, Ube2g2, Tpgs1, Pwwp3a, Rps15, Rexo1,
Slc39a3, Dapk3, ENSMUSG00000053603, Apba3, Tbxa2r, Txnrd1, Appl2, Ttc41, Washc3, Actr6, Elk3, Ube2n, Btg1, Bbs10, Krr1, Cct2, Mdm2, Nup107, ENSMUSG00000112402, Nabp2, Morc2a, Tug1, Thoc5, Dbnl, Nudcd3,
A730071L15Rik, Ddx56, ENSMUSG00000086839, Purb, Ccm2, Tbrg4, Aftph, Wdpcp, Mdh1, B3gnt2, Cct4, Ppp4r3b, Sptbn1, Psme4, Asb3, Erlec1, Lcp2, Rars1, Mat2b, Ttc1, Med7, Rmnd5b, Sec24a, Uqcrq, Atox1,
Mfap3, Fam114a2, Iba57, Cops3, Pemt, Tmem11, Akap10, Specc1, Ubb, ENSMUSG00000087120, Zkscan6, Pik3r5, Per1, Zzef1, Cyb5d2, Ovca2, Prpf8, Inpp5k, Blmh, Nsrp1, Mir423, Supt6, Sdf2, Unc119, Wsb1,
Evi2b, ENSMUSG00000070354, Evi2a, ENSMUSG00000083161, Slfnlnc, Pex12, Ddx52, Synrg, Mrm1, Appbp2, Appbp2os, Dhx40, Trim25, Ppp1r9b, Snx11, Nfe2l1, Mrpl10, Lrrc46, Mien1, Gm12352, Wipf2, Ccr7, Acly, Cnp, Vps25,
Psme3, Tmem101, Dcakd, Nmt1, Strada, Ftsj3, Psmc5, Milr1, Cep95, Ddx5, 1810010H24Rik, Nol11, Prkar1a, Mtnap1, Vcf1, Rpl38, Fdxr, Fads6, Mrpl58, Nt5c, Tsen54, Recql5, Sap30bp, Trim65, Fbf1,
Snhg16, Snord1c, Snhg20, ENSMUSG00000088529, Mir6516, Tnrc6c, ENSMUSG00000085434, Cant1, Eif4a3, Endov, A930037H05Rik, Tepsin, Ndufaf8, Aspscr1, Smc6, Gen1, Nol10, ENSMUSG00000114024, Rnaseh1, Dus4l, Cog5, Sypl1, 4933406C10Rik, Dnajb9, Mir5627,
G2e3, Fbxo33, Jkamp, L3hypdh, Ppp2r5e, Atp6v1d, Eif2s1, Zfyve1, Rbm25, Rnf113a2, Abcd4, Dlst, Ahsa1, Vipas39, ENSMUSG00000106561, Slirp, ENSMUSG00000079036, Tshr, Cep128, Nrde2, Ubr7, Gm20604, Gon7, Gm28051, Atg2b,
Gskip, Papola, Evl, Yy1, Gm34220, Tecpr2, Cinp, Gm48405, Gm48248, Trmt61a, Gpr132, Ighv1-47, Heatr1, B3galnt2, Ggps1, Trim27, Zscan12, Pgbd1, ENSMUSG00000085788, ENSMUSG00000113440, H3c7, Cmah, ENSMUSG00000084788, Wrnip1, Serpinb9,
Serpinb6a, Ripk1, Snrnp48, Slc35b3, ENSMUSG00000096932, Pak1ip1, A730081D07Rik, Nedd9, ENSMUSG00000114585, Tmem170b, Tbc1d7, Nol7, ENSMUSG00000097375, Ippk, Cenpp, Nol8, Secisbp2, Sema4d, Sptlc1, Ddx46, Fancc, Ercc6l2, Cdc14b, 1810034E14Rik, Zfp369,
Zfp457, Zfp58, Fastkd3, Mtrr, Mrpl36, Exoc3, Zfp825, Gm49763, Cast, Arb2a, Polr3g, Mblac2, Cox7c, Fam151b, Serinc5, Poc5, Ankra2, Utp15, Ptcd2, Mrps27, Rad17, ENSMUSG00000052293, ENSMUSG00000078941, Kdg4, Cenph,
Ppwd1, Cenpk, Arl15, Rpp14, Psmd6, ENSMUSG00000114586, Sec24c, Rft1, Nek4, Bap1, Phf7, Eaf1, Mettl6, Ncoa4, Ercc6, Gmfb, Mapk1ip1l, ENSMUSG00000114977, Dad1, Abhd4, Tinf2, Gm49067, Ska3, Mrpl57, Ccdc25,
Med4, Tpt1, Gm4285, Gpalpp1, Nufip1, Pibf1, Dis3, Commd6, ENSMUSG00000088971, Ndfip2, Tm9sf2, ENSMUSG00000085615, Brix1, Rad1, Polr2k, Eif3h, Rad21, Taf2, Derl1, 9130401M01Rik, Atad2, Ndufb9, Tatdn1, ENSMUSG00000093387, Trappc9,
Ptk2, Gm49066, ENSMUSG00000116120, Scrib, Cpsf1, Tonsl, Commd5, Myh9, Gm22107, Eif3d, Gm36738, Cyth4, Mief1, A430088P11Rik, Ep300, ENSMUSG00000080527, ENSMUSG00000103520, Rangap1, Aco2, Phf5a, Gtse1, Trmu, Gm49548, Tbc1d22a, Creld2,
Alg12, Sco2, Chkb, ENSMUSG00000079242, Gm44502, Pus7l, Irak4, Rapgef3, Prkag1, Tuba1a, Gm49450, Tmbim6, Bcdin3d, Dazap2, ENSMUSG00000097093, Bin2, Nubp1, Clec16a, Rrn3, Mapk1, Snap29, Pi4ka, Lztr1, Thap7, Gm49785,
Med15, Klhl24, Alg3, Eef1akmt4, Eef1ece2, Magef1, Vps8, Rfc4, ENSMUSG00000116733, Atp13a3, Nrros, Wdr53, Fbxo45, Rnf168, Pcyt1a, Osbpl11, Zfp148, 1700007L15Rik, Hspbap1, Polq, Cox17, ENSMUSG00000095464, Pcnp, Senp7, Tomm70a,
Gabpa, Atp5pf, Hemk2, Rwdd2b, Cct8, B130034C11Rik, Cfap298, ENSMUSG00000116607, Smim11, Setd4, ENSMUSG00000116927, Mrpl18, Tcp1, Riok2, Gm53028, Zfp160, Tedc2, Traf7, Snord60, Rab26os, Tsc2, Nthl1, Mrps34, Eme2, Rab40c,
ENSMUSG00000118107, Zbtb9, Gm50253, Itpr3, Lemd2, BC004004, Zfp871, ENSMUSG00000091968, Cyp4f41-ps, Zfp472, Adamts10, Cenpq, Mmut, Vegfa, Mrps18a, Polr1c, Yipf3, Abcc10, Mea1, Klhdc3, Pex6, Tfeb, Zfp119b, Fem1a, Uhrf1,
Clpp, Gpr108, ENSMUSG00000073374, Myl12a, Gm49909, Smchd1, Srsf7, Ttc39d, Thada, Pigf, Cript, Gm7400, Mtpap, Riok3, Zfp397, Rmp24, Polr2d, Gm26533, Sft2d3, Epb41l4aos, Gm23639, Paip2, Gm50163, Wdr55, Lars1,
Ap3s1, Atg12, Phax, Aldh7a1, Mppe1, Ptpn2, Seh1l, Gm26910, Tcf4, Mex3c, Mbd1, Pias2, Atp5f1a, Rttn, Mir6359, Dpp3, Eif1ad, Banf1, Kat5, Znrd2, Gm50387, Sac3d1, Fermt3, Cox8a, Atl3,
Wdr74, Stx5a, Tmem223, Tmem179b, Hnrnpul2, Ttc9c, Ubxn1, Ganab, Fth1, Fen1, Tmem258, Prpf19, Mrpl16, Zfp91, Gm44505, Stambpl1, Kif20b, Tnks2, Tm9sf3, R3hcc1l, Hif1an, ENSMUSG00000117848, Fbxw4, Wbp1l, Nt5c2,
Pdcd11, Atp5mk, Stn1, Smndc1, ENSMUSG00000117768, Dusp5, Zdhhc6, Vti1a, Ablim1, Dclre1c, Prpf18, Nudt5, Cdc123, Taf3, ENSMUSG00000103570, Ankrd16, Fbh1, Mindy3, Nelfb, Ubac1, Rexo4, Gtf3c5, Coq4, Trub2, Dync2i2,
Tbc1d13, Spout1, Fubp3, Nup214, ENSMUSG00000090157, Lrsam1, Rpl12, Cntrl, Rabgap1, Golga1, Tank, Ifih1, Phospho2, Mettl5, ENSMUSG00000085735, Dync1i2, Gpr155, Atf2, Hnrnpa3, Gm24574, Rbm45, Zc3h15, Calcrl, Timm10, Ddb2,
Harbi1, Atg13, Cd82, Alkbh3, Ttc17, 2810002D19Rik, Trim44, Cstf3, Arl14ep, Nop10, Emc7, Cdin1, Gm13977, Ndufaf1, Haus2, Lrrc57, Tmem62, ENSMUSG00000105465, Wdr76, Mfap1a, Eif3j1, ENSMUSG00000104603, Cops2, Galk2, Usp8,
Blvra, Ncaph, Ciao1, Tmem127, Dusp2, Bcl2l11, Gm14029, Tmem230, Mcm8, Trmt6, Mkks, Slx4ip, Gm56450, Kif16b, Snrpb2, Cst7, Asxl1, 2500004C02Rik, Efcab8, Cdk5rap1, Edem2, Ergic3, 6430550D23Rik, Rab5if, 5430405H02Rik,
Snhg17, Ywhab, Pigt, Acot8, Zswim3, Trp53rkb, Znfx1, Zfas1, Gm25878, ENSMUSG00000098430, Rnf114, Spata2, Rps21, Mir3091, Dido1, Gid8, Slc17a9, Pex2, Mynn, Actl6a, ENSMUSG00000104166, Commd2, Serp1, Eif2a, 4931440P22Rik,
Mfsd1, Serpini1, Ppid, Map9, Tmem131l, Prcc, Gpatch4, Scamp3, Gba1, Dpm3, Cks1b, Shc1, Ube2q1, 4632404H12Rik, Hax1, Gm19710, Rps27, Ilf2, Zfp687, Vps72, Cdc42se1, Mllt11, Tars2, Prpf3, Gm26594,
Mrps21, C920021L13Rik, Ciart, Sf3b4, ENSMUSG00000097204, Pex11b, Gm42957, Psma5, ENSMUSG00000085102, Eeig2, Prmt6, Rnpc3, Extl2, Slc30a7, Dbt, Dnttip2, Casp6, Ostc, Ints12, Gstcd, Manba, Dapp1, Trmt10a, Mttp, Rap1gds1,
Stpg2, 2410004B18Rik, Fubp1, Zzz3, Lrriq3, Fpgt, Zranb2, Ankrd13c, Tmem68, Tgs1, Rps20, Gm24016, Virma, Otud6b, Nbn, Rmdn1, Ccnc, Mdn1, Lyrm2, Gm11934, Dnaja1, Mir207, Smu1, Nol6, Stoml2,
Rgp1, Tomm5, Exosc3, Ncbp1, Tstd2, Col15a1, Inip, Snapc3, Haus6, Tm2d1, ENSMUSG00000088548, Pde4b, Oma1, Pars2, Tmem59, Tceanc2, Magoh, Czib, Btf3l4, Kti12, Nasp, Mutyh, Toe1, Btbd19, Kif2c,
Ppih, Zfp69, Ppie, Mtf1, Trappc3, Adprs, Ythdf2, Taf12, Trnau1ap, Snora73a, Snhg3, Phactr4, Tmem222, Slc9a1, Mir5122, Zfp593, Syf2, Lypla2, Eloa, ENSMUSG00000059291, Kdm1a, Zbtb40, Ddost, Vps13d, Lzic,
Nmnat1, Tprg1l, Rer1, Morn1, Ssu72, Mrpl20, Ube2j2, Sdf4, B3galt6, Gm16008, Dmtf1, Cdk5, Chpf2, 1700096K18Rik, Ube3c, Zfp513, Ppm1g, Mrpl33, Poln, Haus3, Nop14, Grk4, Tbc1d14, Med28, Ncapg,
1600023N17Rik, Dhx15, 9230114K14Rik, Anapc4, Lias, Rpl9, Rhoh, Commd8, Ociad1, Exoc1, Ppat, Paics, Cenpc1, Ythdc1, Ankrd17, G3bp2, 2010109A12Rik, Ccni, Gbp9, Gbp8, Gbp4, Dr1, Pigg, Gm43081, Gtpbp6,
Golga3, ENSMUSG00000086247, Ddx51, Noc4l, Tfip11, Myo1h, Mlec, Gm13842, Rbm19, Tpcn1, Rpl6, Gm26205, Anapc7, Kdm2b, Diablo, Gm42651, Sbno1, ENSMUSG00000099144, Gtf2h3, Eif2b1, Slc15a4, Gm43474, Sfswap, ENSMUSG00000104873, Psph,
Cct6a, Chchd2, Gusb, Limk1, Nsun5, Rhbdd2, Polr2j, Lrwd1, Alkbh4, Prkrip1, Plod3, Mospd3, ENSMUSG00000105408, Spacdr, Zscan21, Zfp113, Cops6, Lamtor4, Trappc14, 6330418K02Rik, Ints1, Mad1l1, Brat1, Card11, Ap5z1,
Spdye4b, Rbak, Zdhhc4, ENSMUSG00000089889, Rac1, ENSMUSG00000097287, Zkscan14, Zkscan5, Gtf3a, Mtif3, Gm15409, ENSMUSG00000108207, Samd9l, Sdhaf3, Gm26774, Lsm8, ENSMUSG00000106874, Gcc1, Rbm28, Atp6v1f, Smkr-ps, Tmem209, Ssmem1, Chchd3, Stmp1,
Mtpn, Adck2, Malsu1, Fam221a, Avl9, Serbp1, Mrpl53, ENSMUSG00000087578, Nagk, Cct7, Pradc1, Snrpg, C87436, Ruvbl1, Sec61a1, Gm44430, Abtb1, Gm15612, Ccdc174, Gm44712, Slc25a26, Shq1, Rad18, Thumpd3, Gm43868,
Mtmr14, Sec13, Vgll4, ENSMUSG00000042087, Bms1, Adipor2, Wnk1, Kdm5a, Gm15856, Necap1, Mrpl51, Ncapd2, ENSMUSG00000030337, ENSMUSG00000056771, 2310001H17Rik, Ddx47, Wbp11, Recql, Golt1b, ENSMUSG00000085039, Hspbp1, Gm45069, Zfp28, Zfp954, Gm44697,
ENSMUSG00000098900, ENSMUSG00000110105, Dhx34, Ap2s1, Gm16174, Zfp180, Zfp235, Zfp94, Smg9, Arhgef1, Gsk3a, Ccdc97, Rab4b, Itpkc, Zfp780b, Rinl, Psmd8, 1600014C10Rik, Etfb, Etfbl, 1700028J19Rik, 2410002F23Rik, Gm28496, Josd2, ENSMUSG00000074141,
Ap2a1, Gm45713, Flt3l, Pih1d1, Aldh16a1, Nucb1, Saal1, Gm44686, Akap13, Isg20, Ap3s2, ENSMUSG00000097699, Sema4b, Ngrn, Iqgap1, Wdr73, Ramac, Tm6sf1, Efl1, Saxo2, Ankrd42, Gm37008, Ints4, Clns1a, Rsf1os2,
Rps3, Snord15a, Pold3, Mrpl48, Anapc15, Lamtor1, Tomt, Xntrpc, Rnf121, Xndc1, Trim21, Eif3f, Tmem9b, 4930431P19Rik, Ipo7, Ctr9, Snord14a, Rps13, Gm44777, Thumpd1, Lyrm1, Dcun1d3, Prkcb, Nsmce1, Xpo6,
Tufm, Atxn2l, Eif3c, Gm25579, Spn, Cd2bp2, Zfp553, Zfp768, Zfp747, Zfp764, Phkg2, Gm28198, Rnf40, Cfap119, Pycard, Gm45205, Sec23ip, Gm44672, Ate1, 2310057M21Rik, Abraxas2, Edrf1, 5830432E09Rik, Zfp511, Tubgcp2,
Gm45785, Sirt3, Psmd13, Rplp2, Chid1, Mrpl23, Tspan32os, Nadsyn1, Xab2, Pet100, Trappc5, Gm45231, Ing1, Arhgef7, Champ1, Gm10060, 2610005L07Rik, Ikbkb, Gins4, Golga7, Gm45412, Plpp5, Lsm1, Bag4, Thap1,
Brf2, Cfap97, Gm16675, Cdkn2aip, Aga, Spcs3, Zfp866, Atp13a1, Borcs8, Rfxank, ENSMUSG00000079033, Kxd1, Ifi30, ENSMUSG00000110575, Pik3r2, ENSMUSG00000100691, Myo9b, Haus8, Use1, Pgls, Fam32a, Cherp, Elmod2, Ndufb7, Tecr,
Dnajb1, Gm45778, Mir8111, D8Ertd738e, Rad23a, Junb, Dhps, Lonp2, Nudt21, Ogfod1, Usb1, Zfp319, Gins3, Matcap1, ENSMUSG00000110611, E2f4, Tmem208, Fbxl9, Edc4, Slc7a6os, Prmt7, Pdf, Nfat5, Psmd7, Wwox,
Hsbp1, Mlycd, Cotl1, Zdhhc7, A130014A01Rik, Zc3h18, Cog2, Dync2h1, Kdm4d, Bkgd, Zfp558, Zfp317, Zfp560, ENSMUSG00000110910, Zfp26, Zfp426, Zfp846, Dnmt1, Raver1, ENSMUSG00000086016, ENSMUSG00000111497, Tyk2, AB124611, Yipf2, Timm29,
Prkcsh, Odad3, Herpud2, Gm29642, Vps26b, Ncapd3, Gm27201, Dcps, Ddx25, Pus3, ENSMUSG00000086360, Dpagt1, Arcn1, Pcsk7, Rnf214, Bud13, Pou2af1, Ddx10, Fbxo22, Pstpip1, Snx33, Snupn, Commd4, Csk, Edc3,
Stoml1, Rplp1, Map2k5, Gm48855, Ints14, Csnk1g1, Ppib, Snx1, Tpm1, Gtf2a2, Arpp19, Cox7a2, Snx14, Atp1b3, ENSMUSG00000056418, Copb2, ENSMUSG00000051074, Dbr1, Topbp1, Rpl29, Parp3, Rrp9, Rbm15b, Naa80, Hyal3,
Usp19, Qars1, Slc25a20, Slc26a6, Map4, Dhx30, Elp6, Arpp21, Ubp1, Dlec1, Ulk4, ENSMUSG00000110863, Fyco1, Wdr45, Gm45208, Pim2, Rpl39, Cul4b, Mcts1, Thoc2, Bcap31, Abcd1, Idh3g, Ssr4, Hcfc1,
Ikbkg, G6pdx, Tab3, Nono, Abcb7, Pbdc1, Pgk1, Cstf2, Rpl36a, Morf4l2, Ribc1, Smc1a, Bclaf3, Tceanc, Gm15246, Rrs1, Cops5, Terf1, Eloc, D030040B21Rik, Fam168b, Rpl31, Uxs1, Gm31812, Ormdl1,
Pms1, Gm28778, Bzw1, Ppil3, Nif3l1, Casp8, Nop58, Gm28981, Mettl21a, Gm28982, Bard1, Xrcc5, Arpc2, Zfp142, Bcs1l, Sp110, Gm16094, A630001G21Rik, Mir8096, Nucleolin, ENSMUSG00000073627, Cops7b, Hes6, Per2, Mterf4,
Gm28535, Stk25, Gm28536, Ing5, St8sia4, Ccdc93, Actr3, Slc35f5, Ppp1r15b, Gm26616, Zbed6, Zc3h11a, Atp2b4, Adipor1, ENSMUSG00000096712, Timm17a, Ptprc, Tpr, Odr4, ENSMUSG00000100954, Tsen15, Smg7, Dhx9, Stx6, Mrps14,
Cenpl, Dars2, Suco, 1700029M03Rik, ENSMUSG00000102363, Tmco1, Uap1, Gm37748, Gm26620, Dedd, Tagln2, Smyd3, Gm38293, Sde2, Ephx1, Srp9, Dusp10, 1700056E22Rik, Rab3gap2, Spata17, Gpatch2, Utp25, Zbtb2, Ccdc28a, ENSMUSG00000096977,
ENSMUSG00000097705, Med23, Echdc1, ENSMUSG00000110830, Cenpw, Rwdd1, Nt5dc1, ENSMUSG00000097742, Amd1, Mical1, Scml4, Qrsl1, Rtn4ip1, Cep85l, Man1a, Gm16998, Gcc2, Lims1, Chst3, Ddx50, Slc25a16, Ado, Zwint, Sumo3, Gm49325,
Cdc34, Arid3a, Midn, Fam174c, Sf3a2, Plekhj1, Sgta, Cactin, Fzr1, Tle6, Tdg, Prdm4, Gm19989, Hsp90b1, ENSMUSG00000092686, Utp20, Scyl2, 1500026H17Rik, Nedd1, Cfap54, Gm17745, Cep83, Cep83os, Cradd, ENSMUSG00000112544,
Osbpl8, Atxn7l3b, ENSMUSG00000097185, Rab21, ENSMUSG00000112301, Cnot2, Llph, Lemd3, ENSMUSG00000111926, Mirlet7i, ENSMUSG00000112237, B4galnt1, Pip4k2c, Timeless, Rps26, Pym1, Pes1, Ascc2, Zmat5, Uqcr10, H2az2, Zpbp, Fignl1, Sec61g, Spred2

Transcription factor: Ets1 (Ets proto-oncogene 1, transcription factor)
